GO term: sperm axoneme assembly
Species: Macaca mulatta
Database: Gene Ontology annotations
Description: The assembly and organization of the sperm flagellar axoneme, the bundle of microtubules and associated proteins that forms the core of the eukaryotic sperm flagellum, and is responsible for movement.
Identifier: GO:0007288
Parent terms: is a developmental process involved in reproduction; is a axoneme assembly; part of sperm flagellum assembly
Aspect: biological process
Evidence codes: IBA biological aspect of ancestor; IEA electronic annotation

Genes annotated directly (1):
- TTC12 (tetratricopeptide repeat domain 12): involved in, IEA; IBA

Genes annotated directly: involved in, IBA; IEA (8):
ARMC2 CFAP157 CFAP206 CFAP43 CFAP44 CFAP65 CFAP97D1 SPEF2

Genes annotated directly: involved in, IEA (9):
- DNAH3 (dynein axonemal heavy chain 3)
- TBC1D21 (TBC1 domain family member 21)
- DNAH1 (dynein axonemal heavy chain 1)
- CFAP58 (cilia and flagella associated protein 58)
- ZMYND12 (zinc finger MYND-type containing 12)
- CCDC146 (coiled-coil domain containing 146)
- MNS1 (meiosis specific nuclear structural 1)
- DRC7 (dynein regulatory complex subunit 7)
- BBOF1 (basal body orientation factor 1)

Genes annotated directly: involved in, IBA (8):
TTLL5, CFAP20, MEIG1, DRC9, TTLL1, CFAP47, TPGS1, CEP131
